F-actin monooxygenase activity
Danio rerio, Gene Ontology annotations

Catalysis of the reaction: L-methionyl-[F-actin] + NADPH + O2 + H+ = L-methionyl-(R)-S-oxide-[F-actin] + NADP+ + H2O.

Identifier: GO:0120501
Parent terms: is a oxidoreductase activity, acting on paired donors, with incorporation or reduction of molecular oxygen, NAD(P)H as one donor, and incorporation of one atom of oxygen
Aspect: molecular function
Evidence codes: IEA electronic annotation; ISS sequence or structural similarity

Genes annotated directly (1):
- mical2a (microtubule associated monooxygenase, calponin and LIM domain containing 2a): enables, IEA

Genes annotated directly: enables, IEA; ISS (4):
- mical1 (microtubule associated monooxygenase, calponin and LIM domain containing 1)
- mical3b (microtubule associated monooxygenase, calponin and LIM domain containing 3b)
- mical3a (microtubule associated monooxygenase, calponin and LIM domain containing 3a)
- mical2b (microtubule associated monooxygenase, calponin and LIM domain containing 2b)
